Organism: Homo sapiens
Source: Harmonizome dataset Klijn et al., Nat. Biotechnol., 2015 Cell Line Gene Expression Profiles
Set type: cell line
Association: gene-cell line associations by differential expression of gene across cell lines
Measurement: gene expression by RNA-seq

High expression (706):
COL7A1, POFUT4, MIR4321, CACTIN-AS1, CHMP6, LHB, CEP89, LMNB2, AMZ1, SNAPC1, CACTIN, COL27A1, LOC100652925, SLX9, LFNG, CAMKK1, FZR1, AFAP1L1, CRLS1, NF2, JADE1, ADPRS, STK11, LOC100507460, RBM42,
FRMD6, MICAL2, HJURP, FJX1, DBF4B, MAMDC4, SMTN, AMH, ADAMTS6, ZC3H7B, SNORD99, KMT2B, RRP9, PTTG1IP, SNORA61, MIR636, IL11, ELFN2, LYPD1, WDR4, RRP1, CATSPERQ, ZFP36L1, ZWINT, PLCB4,
MEX3D, ABL1, GPN2, ARF6, SDHAF1, PROSER3, GPR39, C3orf52, SNORD83A, DNAJB7, SEMA7A, TMEM51, H2AX, EIF3IP1, LIN37, UQCRFS1, KIF2C, CFAP410, NCLN, KIFC1, PFKL, MICAL3, ZSWIM4, CDCA8, GTSE1,
SNHG12, TLCD3A, SNORD12, ECE1, ZNF599, ENTPD7, DGCR11, PAPLN, PIMREG, MIR637, PGAM1, PDCD5, GPR176, CSF1R, BNIP3, SAMD4A, PRSS53, P4HA2, KIF18B, TNFSF10, PFKFB4, SNORA16A, DOHH, LOC100288123, GPR135,
ZSCAN25, OGFOD3, APLN, L3HYPDH, SNHG28, MEGF6, SNORD139, LOC646626, TEF, FOXP1, SAFB2, E2F7, PCNX4, UBE2C, TIMM22, ZNF335, SETD4, LOC100130331, CCNT2-AS1, CCDC157, ERLIN1, LOXL3, REXO1, MYH9, PLEKHG3,
SNORD43, NCKIPSD, GLS, SH3GL1, CDC20, POTEJ, CCDC134, HAUS8, MRTO4, SACK1D, SPC24, AGRN, ABI3BP, RIPK4, MTG1, TEX28, PKNOX1, PPP2R3A, C1orf159, POTEI, EMC1, TMED1, HBEGF, NOL12, EMC3-AS1,
TMEM45A, RAVER1, CFAP58, LOC100507156, SNORD14E, IGFBP3, LINC03124, FAAP24, SPATA33, ZNF653, MIR1292, CCDC80, TMEM222, GET3, LOXL2, TLE4, COL5A1, RNF126, MNMIP1, XYLT2, ACTN1, SLC16A3, SLC19A1, PSRC1, TLL2,
MIR4745, RAB42, CDK10, MIR4690, AK4, APP, MN1, CCNL2, FSTL3, WNT5B, UBE2G2, SYT15, CCDC124, MIR4653, ANO7, EPHB2, PAX8, MIR1909, PLAGL1, LMF2, BORCS8, MYLK2, NEXN-AS1, CREB5, LAG3,
UBIAD1, CDKL1, YJU2, POLRMT, EIF2S1, CCN1, PDGFC, VCPKMT, MATCAP2, TTYH3, LOC646999, CHST3, PEX14, TCTN3, GMPPB, LIF, COL6A2, MIR3153, KXD1, TP53TG5, GNG13, LOC100133039, MSANTD3, DPP9-AS1, SNORA44,
SLC22A4, IPO4, ELP6, GLIS3, CIART, CNN3, RFLNB, THOP1, HAUS5, STC2, POU5F1, MTF1, KPNA2, CABP7, BAP1, ARHGAP33, GOSR2, LRRC17, ARL4C, UGCG, ABHD5, SNAPC4, GPATCH1, ANKRD27, UBE2J2,
GPI, ELL2, MTHFSD, RBKS, TMX1, CTSW, PIAS4, ZNF699, SBNO2, SLC9A5, HOXA3, PPP2R5E, NCOA5, QTRT1, DZIP1L, COL16A1, KLHL10, GADD45A, LSM12, MAP4K5, LOC401010, MB21D2, PDCD2L, MPLKIP, TRAF1,
APOL1, POFUT2, ATAD3A, PFDN1, MAP7D1, ARFGAP1, MCRIP1, RANGAP1, WDR45B, AMIGO3, JUN, C19orf44, POLR2E, LOC283922, ALKBH6, DLGAP5, FBXW9, CBLB, CTU2, KIF26B, TUBA1C, DIP2A, UBA6, ZBTB17, FASTK,
MARCHF3, LNPEP, MIR3940, SLF2, KLF7, YKT6, SCAMP4, MGAT2, RANBP3, IQCJ-SCHIP1, KCTD15, POLD2, MIDEAS, DUS3L, SCHIP1, ZNF664-FAM101A, BMP1, WIZ, PWP2, TRIR, SNORA17B, MBD3, RUNDC1, MAPK8, H3-5,
PPFIA4, NEXN, DNAPTP3, LOC100289580, ZNF69, GLIPR2, PTPN14, NAV1, TNPO2, PHPT1, RRAS2, GPAM, MACROD2, KIAA1143, PLK2, KIF24, AGPAT4, SPDYE1, CBX6, THRAP3, FGF11, SNORD55, GTF2F1, UBASH3B, EXOSC6,
PSMD2, SF3A2, APOL2, GRIN3B, SCG5, NBPF11, P4HA1, TRAIP, VDAC2, TXNL4B, ZNF85, NHERF2, SRGAP1, DLG1-AS1, POP4, MIR210HG, ISY1, WWTR1, SLC16A1-AS1, ITGAE, ANAPC2, DPYSL3, C1orf52, P3H1, VANGL1,
LOC145694, SNORA5C, PES1, CIP2A, TNFRSF12A, LOC407835, ABHD17A, ZNF35, DRC9, SERPINE1, PRICKLE1, RUNX2, KIRREL3, TMEM259, GADD45GIP1, PHAF1, ARHGDIA, INTS1, RFT1, JAG1, AGAP11, AMPD2, SIRPA, RAB11FIP5, INTS11,
EIF6, RELT, NDST1, VWA7, PMEPA1, FANCA, TGOLN2, LOC100129215, PITPNB, GLIPR1, EXO5, RALA, COL6A1, ALCAM, CARD10, CHERP, ANLN, TXLNA, SNORD14D, DMAC2L, TBC1D20, ATAD3B, ISY1-RAB43, APBA3, MKI67,
TPM1, AURKB, MAN2B1, NR2C2, GTPBP8, MIR23AHG, TRAPPC10, SCN1B, LINC01547, ACMSD, PHF5A, CEP55, B4GALT7, TUBGCP2, CD82, BSG, NPFF, DDX49, NCBP3, SYNJ2, B4GALT2, KIRREL1, FOSL2, UPF1, SNORD83B,
QSOX2, NBPF12, SNORA73A, PCGF6, FLNC, MIER2, GNG4, EIF3I, SMG6, EIF2B2, ARL10, TAPBP, GPR68, NAA30, ANO10, OSGEP, DNAJB12, DPP9, UHRF1, POC1A, SZRD1, NIP7, WASHC2A, QRICH1, CDK6,
ARRDC3-AS1, POGLUT2, KIAA0586, SGTA, RBPMS, GCDH, GBE1, SMIM12, HLA-L, CRSP8P, DTYMK, RHBDF2, MSANTD2, INPP5E, DNAL1, PIF1, NFKBID, DPH2, CMTM3, ALKBH5, CEP43, ZNF44, PSENEN, DYSF, RBFOX2,
ZGPAT, GPRIN1, U2AF1, TMEM201, TNS1, ROR1, SAMTOR, CACNA1A, MT1X, HTRA2, MRTFA, PRKAR2A, TNIP1, YJU2B, DPCD, ADAT3, MIR939, GFOD2, LMCD1, NOP56, PEX26, NCAPH2, HIF1A, SLC25A28, TROAP,
CRK, GPATCH3, ARHGAP11A, AURKAIP1, INCENP, SF3A1, MTCL2, AP1M1, FBXO5, USP36, MT2A, PSMD6-AS2, TSSC4, CHLSN, TRIM56, SIN3B, SNORD14C, VCAN, TPM4, ASPSCR1, ARHGEF40, SLC2A6, KLHL36, SNORD110, ITGA3,
DCAF15, PSMC6, CENPL, NOC2L, CRISPLD2, RUMY2, TRMU, KIF15, ZNF154, CENPK, DHODH, SNORD74, MIS18A, ZNFX1, SP2, KIF11, CHRNA10, SDHAP2, SIK1, DNAJC9, PPP1R13L, PFKP, VTI1B, MACF1, NT5DC2,
LOC644936, CRYBB2P1, GCSAM, SNRNP40, GYS1, SUN2, IL32, SNRPB, ZNF441, SAP30, LOC100130856, PDGFB, EPHA2, UBA6-DT, SNORD57, CHID1, CDCA2, PLXDC1, PIEZO1, EVA1B, COL4A2, C19orf12, ATG14, ZNHIT6, LUZP1,
LOC100130172, SYTL3, NCEH1, MIR3936HG, HHAT, PDF, ESS2, PRR7-AS1, PCNT, SCARF1, FKBP15, P2RY11, GMEB1, SNORA52, TRMT1, CCDC12, SH3BP5L, BORCS8-MEF2B, LOC100652897, DNAJC25, CMTM1, RAPGEF3, MT1F, SEC22C, SPRN,
MYLK-AS1, ST3GAL3, MIR658, SNORD50B, COLGALT1, SNORD48, FSCN1, DDA1, CKAP2L, SNORD101, UBXN11, SPNS2, PPP1R27, TCAF2, FAM229A, RRP12, CA9, CD83, NSFL1C, LRRFIP2, PMAIP1, ARIH2OS, PIK3CD, BTN2A3P, UBE2S,
ZNF496, CMSS1, MTLN, GNA11, HECTD3, ST7L, PDPR, LLGL1, MXRA7, WASHC1, PEPD, FCF1, ZDHHC8, HMGXB4, DGCR2, BNIP1, CDC42EP1, FMNL3, ITPRIP, R3HCC1L, MIR4793, CHTF18, TSSK3, CWF19L1, POLR2J4,
CCDC17, CSNK2A3, TYK2, SNORA65, KCNN3, CCNF, PIP5K1C, MPP3, SURF6, PGM1, SDCBP2-AS1, DENND3, TAF1C, ADSL, CENPA, EIF5AL1, UBA2, MGAT5B, ANKS3, FKBP14, NXT1, GADD45B, ABCA1, FAM161B, FZD6,
MRPL39, EPB41L2, KHSRP, CPSF1, CCDC137, STAB1

Low expression (654):
MIR17HG, RNF149, ATOSA, C21orf91, MINPP1, DNAJC27-AS1, C22orf15, EML2-AS1, CDNF, DNASE1L1, SEPHS2, RNR2, TMEM216, PIGF, PTEN, IDI1, WAC, SPAST, PTER, ATAD1, AIFM3, IMPA2, DLG3, IDI2-AS1, UBR2,
ADSS1, TCP11L2, PAPSS1, AHCYL2, ATP2A2, C17orf75, SLC29A3, FANCL, CTDSP2, GMCL1, SLC25A27, MT-CO2, MAP7D2, SCARB1, ETFBKMT, PREPL, SLC39A11, LOC439994, ABI1, PCP2, APOC1, AK7, GSTA4, PPP2R5C, NAPSA,
NDUFB1, NDUFAB1, MYOM1, GLCCI1, VWA5A, TMEM256, ARIH1, DLL4, RAB3D, FABP5, SMARCC2, MYO1F, LTA4H, DPY30, HELB, TOLLIP-DT, GOLGA5, IDH1, HMGA1P4, AVIL, ARHGAP12, PRMT2IP, ZNF638, EIF1B-AS1, PIK3C2B,
H2AC13, PAPOLA, TXK, STAG3, CHMP2A, FUT2BP, SCYL2, CASTOR3P, ICMT-DT, CBR4, NUTM2A-AS1, DIP2B, BLOC1S1, DLG2, DGUOK, FAM8A1, PPP3R1, HS1BP3, VRK2, LAMP3, SLC66A3, C1orf226, CEBPZOS, STAT6, RTCA-AS1,
RNASEK, MLLT10, GREB1, KCNE2, SLC12A6, ABCC6, LYPD3, MT-TY, SPG21, IDH1-AS1, ZFAND6, BLOC1S1-RDH5, NPR1, CFAP251, TES, H2BC18, INTU, GSR, HMOX2, EML2, TMEM33, LAMTOR2, PARN, DUSP2, TMEM185B,
RAB11FIP1, YME1L1, CPSF2, TPCN1, CUL2, SNUPN, ANGEL1, HNRNPLL, CHD1L, MT-TC, LOC100507316, OASL, TANC1, TMTC4, PJVK, CHP1, ATXN2, MYO7A, PRR15L, BAZ2B, VILL, PLCL2, ITPK1, ACTL10, YPEL2,
CREM, DBP, PPP2R5A, SOS1, ADCY10, MPPE1, CEBPZ, ZFP36L2, PRPF18, ACOT13, TAPT1, CALM1, LOC113230, SULT1A1, FAM24B-CUZD1, TSPAN31, SEPTIN4, MAPK3, METTL9, PAPSS2, SFXN1, UBE2Q1, CCDC87, CHCHD10, NDUFA1,
SEPSECS, COX6C, TMEM187, GCOM1, SRCIN1, FBXO11, ADCK1, MYO18A, DNAH3, HADHA, AIFM1, H2BC12, TOB1, NDUFB10, MTRNR2L1, HINT3, BTBD8, MT-TL1, OSR2, C9orf72, LAMB2P1, WDR45, LOC100289098, TBC1D8, HNRNPH2,
FER1L5, MTA3, KLHL35, LARP4B, OMA1, SEPTIN1, SF3B1, VPS33A, RAB5B, RPL36A-HNRNPH2, SESN3, PPFIBP2, MXD1, MT-TP, FDFT1, SPTLC2, SPATA32, TEX14, VPS8, STXBP2, FOXO4, LOC643072, TMT1A, NR4A2, BBS2,
RPP38, PSME4, TMEM86A, STAG2, CLUHP3, ACTR6, USO1, TMEM107, RNU2-2, RASSF3, CYB5R2, DNPH1, NDUFA3, DNAI7, SETD3, RNU2-1, RIBC1, STRN, NCOA2, COX7B, RRM2B, BAG5, SORL1, NOS1AP, BMP8B,
RANBP17, ACACB, DDX1, THUMPD2, MAPK9, HDDC3, ODAD1, HMGCS1, ATP6V1C1, NMRAL1, ITGAL, IQANK1, H2BC13, SMG7, CCNY, SRGAP3, SC5D, CREB3L4, RMI2, HPD, STK38L, ATP2A3, KRABD5, POFUT3, GDPD1,
HEATR5B, LINC01144, NSUN6, TNKS2-DT, GBA1LP, ZDHHC11B, HSD17B6, DECR2, FAM131A, H2BC21, UVRAG, RESF1, ARHGEF3, ABCC11, CNNM4, PMM1, INTS3, VPS54, SEPSECS-DT, HSPA14, PIGP, STON1-GTF2A1L, DNAJC3-DT, ACBD4, FLJ44635,
NUP107, CINP, NFE2L2, SEC24B-AS1, IKZF2, MAPK15, MYLIP, GFPT1, MORN3, TMT1B, FBH1, INO80B, REPS2, FOXN2, WARS1, GFM2, FAXDC2, NKAP, TTC8, MTHFR, RNF10, TNNC1, ZC3H14, EYS, FUNDC1,
USP6NL, RBM17, STAC3, AHSA1, FCRLB, ALPK3, RAB4A, RAB9A, LRPPRC, MT-ND4L, TMEM198B, ACSL3, POR, SLC35A1, GALM, WDSUB1, CRIP1, ATP5MJ, SPHAR, COG2, TMEM135, JMY, NXT2, MIR1244-2, LOC728752,
JTB, ZNF235, EEIG2, RAB11A, OSBP2, SHKBP1, SNW1, CALCOCO1, SPIN2A, INO80B-WBP1, KRAS, PITPNC1, CARD14, DNM1L, LOC100510710, ATP6V1A, SLC37A1, SPTBN4, MTRNR2L8, HOOK1, RMC1, MAML3, MT-TE, GSTM1, GDI2,
NAXE, BCR, SHBG, LOH12CR2, STAM, MGAT4A, COCH, KLHL24, LOC100506071, HCLS1, RAVER2, LRP5, BATF2, PCSK6, AMN, TSPAN18, MAP2K6, SLC16A13, GOLM2, ZDHHC11, PIK3CA, ATXN7L3B, SEPTIN6, AGBL5, MIR4639,
DARS2, PRDX2, CDH26, TMEM120A, ALG13, TMEM41B, ACSBG1, ATP6V1H, CYP2R1, SLC3A1, CDC123, EPB41, NUDT5, SLC67A1, TRAPPC1, ACTMAP, KPNA1, KIF5B, IL17RE, MARK3, DICER1-AS1, SMC3, CGREF1, MINDY3, KHK,
SPPL3, SEC61A2, KSR1, SLC11A1, PKIB, OTUD6B-AS1, NKD2, ARL5A, TRAK1, LGALSL, LOC100652768, PLAA, FNBP1, PPM1B, AMZ2P1, THRA, TMEM150A, TMC4, LINC00847, SREBF2, SULT2B1, EHHADH-AS1, AFTPH, MTPAP, LDHD,
GABARAP, CLPX, PCBP1, PYROXD1, NCOA7, ZBTB41, BRAP, CILK1, MISO1, THADA, NDUFA7, LOC728730, TRPV4, UGP2, H4C8, RSPH1, DRC10, DUSP22, MELTF-AS1, CTDSPL, NUDT7, RAB1A, NOP10, METTL5, DHTKD1,
NET1, UBR7, ZNF546, TFCP2L1, NOS3, GRIK5, HYKK, UPF2, POLR2M, TARS3, LOC100129924, ZMYM2, RIOX1, NEURL1, HEATR4, PAK1, COX5B, AQP3, HP11026, TRMT1L, FRMD4B, DNAJC1, IRAK4, ECT2L, LINC00933,
PHYH, IPO8, OTUD1, MUC20, IQSEC1, NDRG3, VPS35L, SUPT7L, IGBP1, MT-ND6, CHN2, CMYA5, KLHL3, LACTB2, CHFR, SMC6, DCLRE1C, CNST, SLC29A2, IFT70B, ACAP2, DIS3L, TOR1AIP2, LETM2, RFX5,
ARFIP1, TBK1, NOX1, ALDH9A1, ANKRD16, CCDC122, TMEM116, NIT1, RB1CC1, PPP4R3A, SACK1H, STAU2, RITA1, HSD17B7, ENTREP3, LPIN3, RALBP1, MED14, ENOX2, SLC7A8, LDAF1, TRIB2, ATP7B, RIDA, FANCF,
RMND5A, CIPC, PLCB2, GID4, NDFIP1, MTDH, IFI27, ABCB10, RAB37, C17orf100, FAM199X, ZNF37A, EPB41L5, FIBP, RASIP1, UQCRC2, FAN1, PIK3IP1, EML4, CARMIL3, PPP1R21, DLD, MSL3B, NOTCH3, ETFA,
LYSET, KCTD3, C20orf144, LOC100507250, ZBTB33, CAND1, NAAA, PCMTD2, NIPAL2, ENDOD1, RCOR1, ACSS2, RMDN1, JAK3, APOLD1, MT-ND5, ADIPOR2, CEACAM1, GFI1, LINC01816, CELF3, TOB1-AS1, IARS2, NTHL1, ETNK1,
CAMKMT, CCT6A3P, THAP6, RHOV, GIPR, RNF187, BEGAIN, RNF125, ABLIM2, PRR5-ARHGAP8, CMAS, KLHL9, TMC7, THOC2, BCAS3, SMIM45, GPD1L, H2BC11, SECISBP2L, ZMYND12, HSD17B4, ETFB, GAPVD1, PDS5A, EXOC1,
NKRF, DYNC2LI1, PPP1CC, MSH6, LTAP1, LOC643770, GLUL, ERG28, TMCO6, LYRM9, MASTL, PATL2, LOC100506286, PCOTH, POC1B, DMXL2, CYBA, TCP10L, DGKE, ISG20, LRRC8D, YPEL3, THNSL1, VSIR, USP14,
SSPOP, MEIOB, MTRNR2L2, TNFRSF10A

Gene set: G84
cell line derived from brain (Klijn et al., Nat. Biotechnol., 2015)
